# regulation of viral transcription

Organism: Bos taurus
Source: Gene Ontology annotations
Aspect: biological process
Evidence codes: IEA electronic annotation; ISS sequence or structural similarity

Any process that modulates the frequency, rate or extent of the transcription of the viral genome.

Genes annotated directly (1):
- TARBP2 (TARBP2 subunit of RISC loading complex): involved in, IEA; ISS

Further genes annotated to more specific terms (7):
- DHX9 (DExH-box helicase 9)
- UBP1 (upstream binding protein 1)
- TRIM27 (tripartite motif containing 27)
- ZFP36 (ZFP36 ring finger protein)
- HEXIM1 (HEXIM P-TEFb complex subunit 1)
- LARP7 (La ribonucleoprotein 7, transcriptional regulator)
- RSF1 (remodeling and spacing factor 1)

Identifier: GO:0046782
Parent terms: is a regulation of viral process
Regulates: regulates viral transcription
Child terms with annotated genes: negative regulation of viral transcription (5); positive regulation of viral transcription (2)
